# CTCF HEK293 HG19

Organism: Homo sapiens
Source: ChEA3, ENCODE ChIP-seq library
Content: genes bound by the factor in one ENCODE ChIP-seq experiment

Putative targets (1495):
AAAS, AADAT, AANAT, AARS2, ABCA15P, ABCA17P, ABCA2, ABCC10, ABCC5, ABCD4, ABHD3, ABHD8, ABLIM3, ABR, ACAT1, ACBD7, ACCS, ACKR3, ACOT13, ACP2, ACTA2, ACTL8, ADAM17, ADAMTS1, ADCK5,
ADCYAP1, ADCYAP1R1, ADD2, ADGRG3, ADGRG6, ADORA2B, ADPGK, ADPRS, ADSS2, AFF1, AFMID, AGAP2-AS1, AGFG1, AGO1, AHCYL1, AKAP1, AKR1B1, ALAS1, ALDH5A1, ALDH7A1, ALG10, ALG13, ALG5, ALKBH2, ALKBH5,
ALOXE3, AMFR, ANK3, ANKFY1, ANKH, ANKRD18DP, ANKRD2, ANKRD20A5P, ANKRD31, ANKRD46, ANKRD52, ANKRD6, ANKRD63, ANO3, ANP32B, ANTXR1, ANXA2P2, AP2A2, AP4B1, AP4E1, APBA3, API5, APOBEC3F, APOL4, AQP3,
AQR, ARHGDIA, ARL2, ARL2-SNX15, ARL4A, ARL8B, ARMC5, ARPC3, ARSA, ARSK, ARV1, ASB13, ASB6, ASB8, ASF1A, ASNSD1, ATAD2B, ATG16L1, ATG16L2, ATMIN, ATN1, ATP12A, ATP5ME, ATP6V1D, ATP6V1G1,
ATP6V1G2, ATXN7L1, AURKAIP1, AXIN1, B3GALT4, B3GLCT, B4GALNT1, B4GALT3, BACE1, BAHD1, BAK1, BARX2, BATF2, BAZ1B, BBS10, BBS5, BCAS4, BCAT2, BCL2L1, BCRP2, BDH2, BECN1, BEND3, BICRA, BIRC2,
BIRC3, BIRC5, BLM, BMP6, BNC2, BNIP1, BOD1L1, BOLA3, BOLA3-DT, BOLL, BPGM, BRD7, BTBD18, BTC, C1QBP, C1QL2, C1QL4, C1QTNF1, C1R, C1RL, C2CD3, C2CD4A, CAB39, CAB39L, CACNG7,
CAD, CADM1, CALB2, CALHM5, CAMK2D, CAMK4, CAMLG, CAPN1, CARM1, CASK, CASP10, CASP2, CASP7, CATSPER4, CATSPERD, CATSPERG, CBLL1, CBLN2, CBS, CCBE1, CCDC142, CCDC144A, CCDC144BP, CCDC149, CCDC163,
CCDC59, CCDC6, CCDC63, CCDC83, CCN1, CCNYL1, CCPG1, CCR1, CCZ1, CD24, CD274, CD80, CD8A, CDC123, CDC37L1, CDC42BPG, CDC42SE1, CDC73, CDCA8, CDK11A, CDK11B, CDK17, CDK20, CDK3, CDKN2A,
CDKN2B-AS1, CDKN2D, CDS2, CEBPA, CELF1, CELF5, CENPF, CENPV, CEP104, CEP120, CEP135, CEP192, CEP20, CERCAM, CERS5, CES3, CFAP251, CFAP58, CFL1P1, CGB1, CGB2, CGRRF1, CHAC2, CHCHD5, CHD1L,
CHD9, CHEK2, CHST7, CIAO3, CIB2, CILK1, CISD3, CLCF1, CLDN1, CLDN6, CLGN, CLOCK, CLTA, CLTB, CLU, CLUHP3, CLUL1, CMTM4, CNIH1, CNNM3, CNPY3, COBLL1, COCH, COG2, COG8,
COIL, COL21A1, COL6A4P1, COMTD1, COPS4, COQ10A, COQ10B, COX15, COXFA4L2, CPD, CPE, CPEB3, CPNE4, CPSF1, CRACR2A, CRBN, CREB3L4, CREG2, CREM, CRIPT, CRLF3, CRYBB2P1, CRYZ, CSDE1, CSK,
CSPP1, CSTF2, CSTF3, CT45A1, CT45A6, CT62, CTNNA2, CTPS1, CTR9, CUL5, CUX1, CX3CL1, CXCL3, CYB561D1, CYP4V2, CYP51A1, CYRIB, DAB2, DAGLA, DAPK1, DAPK3, DAZAP2, DBNDD1, DCAF17, DCC,
DCLRE1B, DCTN1, DDAH2, DDOST, DDX20, DDX46, DDX47, DDX50, DEF6, DEF8, DEFB123, DENND4B, DENND6B, DENR, DET1, DFFB, DGAT1, DGAT2, DGCR6, DHFR, DHRS13, DHRS7, DHX34, DIP2B, DIRC3,
DLGAP1-AS1, DMAC2, DNAJC11, DNASE1L2, DNLZ, DNM1, DNMT3A, DOC2GP, DOCK6, DOP1A, DPEP3, DPH2, DPH7, DPP8, DPP9, DPY19L1, DPYSL3, DRC1, DRC2, DTD1, DTWD2, DUSP11, DYNLL1, DYNLT2, EARS2,
ECE2, ECHDC2, ECI1, EDAR, EDN1, EEA1, EEF1AKMT2, EEF2K, EFHD1, EHD1, EHD2, EHD3, EI24, EID2, EID2B, EIF1B, EIF1B-AS1, EIF2B4, EIF2D, EIF3G, EIF4E2, ELAVL4, ELMOD1, ELOVL7, EMC9,
EMID1, EMILIN2, EMP2, ENDOG, ENOSF1, ENOX1, EOMES, EP300, EP400, EPB41L2, EPDR1, EPHA1, EPHX1, EPRS1, ERBB3, ERLIN2, ERMN, ERMP1, ERP29, ESM1, EXD1, EXD3, EXOG, EXOSC6, EXPH5,
EXT2, EYA4, EZR, F2R, F5, FA2H, FADS1, FAF2, FAM131C, FAM133B, FAM161B, FAM162A, FAM171A2, FAM171B, FAM199X, FAM201A, FAM225A, FAM225B, FAM3C, FAM50B, FAM66B, FAM66C, FAM8A1, FANCA, FANCI,
FASN, FBXL9P, FBXO15, FBXO34, FBXO4, FBXO42, FBXO46, FBXO6, FBXO7, FBXW5, FCHO2, FDX1, FGD6, FGFBP2, FHIP2A, FIBP, FITM2, FLNB, FLOT2, FLRT3, FLT3LG, FNDC1, FNDC5, FNTB, FOXA3,
FOXB1, FOXN2, FRA10AC1, FRG1, FRG1BP, FRMD4B, FRMD6-AS1, FTSJ3, FUCA1, FUZ, FXR1, FXR2, FYN, FYTTD1, GAA, GABPB2, GALNT14, GALNT16, GALNT4, GALT, GAPVD1, GATA6, GATAD1, GCHFR, GDE1,
GDF15, GDPD1, GEMIN4, GEMIN7, GFM1, GGACT, GGNBP1, GGT7, GHITM, GJB4, GJC3, GLB1L3, GLIPR1L2, GLTP, GLUD2, GMPS, GNAS, GOSR1, GOT2, GP1BB, GPATCH2, GPCPD1, GPR156, GPR160, GPR161,
GPR37, GPRC5A, GPRIN1, GRAMD1C, GREB1L, GRIA4, GRIK4, GRIN2C, GRK2, GRPR, GSTA4, GSTP1, GTF2F1, GTF2I, GTPBP10, GTPBP4, GUCY1B1, GUCY2EP, GUK1, GUSBP1, GUSBP4, GYG1, GYS1, H3C2, H4C4,
HACE1, HACL1, HADHA, HADHB, HAUS6, HAUS7, HBQ1, HCG11, HCN3, HDAC11, HDAC2, HDDC3, HEBP2, HECTD2, HECW2, HEXIM2, HIBCH, HIC1, HIF1AN, HINT1, HINT3, HLCS, HM13, HMGB3P1, HMGCLL1,
HMSD, HNRNPU, HNRNPUL1, HOOK2, HOXC10, HPD, HS1BP3, HS3ST1, HS3ST3B1, HSBP1L1, HSD17B6, HSD3B7, HSPA2, HSPA4L, HTR1E, HTR3A, HTR7, HYCC2, HYOU1, IBA57, IER2, IFFO1, IFI27L2, IFI35, IFT38,
IFT46, IGBP1, IL1RAP, IL6R, INKA2, INO80D, INSYN2B, INTS1, INTS3, IPO7, IPO9, IQGAP2, IRAG1-AS1, IRAK2, IRAK4, IRF9, ITGA1, ITGA10, ITGB3, ITPKC, IWS1, IZUMO4, JADE1, JAK2, KAT2B,
KAT5, KAT6B, KATNA1, KCNA4, KCNC1, KCNF1, KCNJ11, KCNJ6, KCNT1, KCTD12, KCTD18, KCTD19, KDELR1, KDM1A, KDM3B, KHK, KIAA0040, KIAA1328, KIF21A, KIF27, KIF5A, KIF9-AS1, KIFBP, KIZ, KMT5A,
KREMEN2, KRI1, KRT17, KRTCAP2, LAMA2, LAMB2, LAMC1, LAMC3, LAPTM4A, LCN10, LENG1, LIMK2, LIN7B, LIN9, LINC00240, LINC00466, LIPA, LIX1, LMBR1L, LMBRD1, LMO1, LMTK2, LPAR1, LPGAT1, LPIN3,
LRIF1, LRIG3, LRP2, LRRC36, LRRC59, LRRC71, LRRTM3, LSM11, LUC7L2, LXN, MACROH2A2, MALL, MAP2K7, MAP3K15, MAP3K20, MAP3K5, MAP4K2, MAP4K5, MAPK14, MAPK1IP1L, MAPK8IP3, MAPT, MARCHF3, MARCHF7, MARCHF8,
MAST1, MAT1A, MATK, MB, MBTPS2, MCIDAS, MCM3AP-AS1, MDC1, MDM2, MDP1, MEAF6, MECR, MED17, MED23, MED4, MEGF10, MELTF, MELTF-AS1, MEST, METTL2A, METTL2B, METTL5, MFGE8, MFSD11, MICAL1,
MICAL3, MIEN1, MIF4GD, MINDY2, MIPEP, MIR100HG, MIR1247, MIR1281, MIR130A, MIR1322, MIR155HG, MIR188, MIR197, MIR22, MIR2277, MIR23A, MIR3189, MIR31HG, MIR330, MIR3939, MIR449C, MIR4643, MIR614, MIR636, MIR663A,
MIS18BP1, MKNK2, MLLT11, MLNR, MMAA, MMP10, MND1, MOB3A, MOB3B, MORF4L2, MORN4, MOXD1, MPPED2, MREG, MRGPRF, MRM1, MRPL12, MRPL17, MRPL34, MRPL38, MRPL39, MRPL58, MRPS2, MRPS33, MS4A15,
MT1DP, MTCH2, MTDH, MTERF1, MTHFD1L, MTMR6, MTMR9, MTNR1B, MUCL1, MUS81, MYBL1, MYH10, MYH7B, MYO18A, MYO1B, MYO1D, MYO3A, MYO5B, MYO9A, MYSM1, MZT2A, MZT2B, N4BP2, NAA20, NABP2,
NADK2, NAE1, NAPB, NAT10, NBN, NBPF10, NCBP2, NCEH1, NCKAP1, NCKIPSD, NCOA3, NCOA4, NCOR1, NDC1, NDST3, NDUFA6, NDUFAB1, NDUFAF4, NDUFB10, NDUFB11, NDUFB3, NDUFB7, NDUFV1, NECAP2, NEDD4,
NEFL, NEK4, NEK5, NELFA, NEURL3, NFE2L3, NFKBIA, NFKBIL1, NFS1, NFU1, NGDN, NGFR, NHLRC1, NID1, NIP7, NIPAL3, NIPSNAP2, NKIRAS1, NKTR, NKX2-1, NLE1, NLRX1, NMT2, NMUR1, NOB1,
NOC3L, NOL11, NOL7, NOL9, NOM1, NOP10, NOXA1, NPPC, NPY1R, NPY2R, NR2C1, NR2E1, NR4A3, NRG2, NRTN, NSG2, NSMCE4A, NTHL1, NTRK2, NTS, NUCB1, NUDCD2, NUDT17, NUP43, NUS1,
NXF1, OCIAD2, OCRL, ODAD1, ODAD3, OGFRL1, OMA1, OR2L13, OSGEPL1, OTUD3, OVCA2, OXTR, P2RX4, P2RY2, P4HA1, P4HA3, P4HTM, PAIP2, PAK1, PAK6, PALM3, PANK2, PARL, PARP1, PARP3,
PAX2, PBLD, PCCB, PCDH15, PCDHA5, PCDHAC1, PCDHB10, PCDHB13, PCDHB18P, PCDHB2, PCDHB5, PCDHB7, PCDHB8, PCDHGA11, PCDHGA12, PCDHGA2, PCDHGB7, PCGF5, PCNA, PCNX1, PCP4, PCSK5, PDCL3, PDE3B, PDE4A,
PDGFD, PDGFRL, PDRG1, PDS5A, PDS5B, PDSS2, PDZD9, PELI1, PF4V1, PFDN4, PGAM1, PHAX, PHKG1, PHLDA1, PIERCE2, PIGC, PIGF, PIGH, PIGO, PIK3IP1, PIK3R5, PIN1, PINK1, PIPOX, PIR,
PKIG, PKN1, PKN3, PKNOX2, PLCB3, PLEKHJ1, PLPP3, PLPP6, PLXNB3, PMPCB, PNO1, POFUT3, POLH, POLM, POLR1F, POLR2C, POLR2D, POLR2H, POLR2J3, POLR2J4, POLR3A, POLR3B, POLR3E, POPDC1, POU2F1,
PPA2, PPIF, PPIH, PPM1F, PPOX, PPP1R14A, PPP1R37, PPP1R3A, PPP1R9A, PPP2CB, PPP6C, PRAF2, PRAME, PRCP, PRDM1, PRDX5, PRELID1, PREP, PRICKLE3, PRKAG1, PRKCG, PRKCQ, PRMT7, PRPF18, PRPF40B,
PRPF6, PRPSAP1, PRR16, PRRC2C, PRSS30P, PRSS38, PRSS50, PRTFDC1, PSD3, PSMB4, PSMB7, PSMC3IP, PSMD6, PSMD8, PTGER1, PTGS2, PTP4A2, PTPN9, PTPRE, PTPRK, PTPRM, PTPRU, PUS7L, PXDC1, PXYLP1,
PYGO2, QRFP, R3HCC1, RAB11A, RAB12, RAB14, RAB21, RAB24, RAB2B, RAB3A, RAB6A, RABGGTA, RAD51D, RADIL, RALGAPA1, RAPGEF3, RAPGEF6, RARS1, RASGEF1C, RASGRP1, RBM10, RBM17, RBM19, RBM34, RBM45,
RBM48, RCAN2, REEP5, RELT, REPS1, RERG, RETREG2, REXO2, RFC2, RFT1, RGMB, RGPD8, RGS6, RGS9, RHOC, RHOT1, RHOT2, RIGI, RIMS1, RINT1, RNF123, RNF135, RNF141, RNF144A, RNF146,
RNF150, RNF216, RNF216P1, RNF217-AS1, RNF224, RNF39, RNF7, RNLS, ROBO3, ROMO1, ROR1, ROR2, RP9P, RPGR, RPIA, RPL10A, RPL11, RPL23AP82, RPL26, RPL26L1, RPL36, RPL36A, RPL36A-HNRNPH2, RPL38, RPL39L,
RPL5, RPLP0, RPP14, RPP40, RPRM, RPS15, RPS20, RPS3A, RPS4X, RRP1, RRS1, RSAD1, RSBN1, RSF1, RSL24D1, RSPH3, RTN3, RUBCN, RUFY2, RUFY4, RUSC2, RWDD1, RWDD3, SAAL1, SAE1,
SAMD10, SARAF, SCAF11, SCAF8, SCAMP1, SCAP, SCARA5, SCG2, SCN2A, SCN3A, SCO1, SCO2, SCRN2, SDC1, SDHAP3, SEC14L1, SEC62, SECISBP2L, SELENOT, SELENOV, SELL, SEMA3E, SEMA3G, SEPHS2, SERGEF,
SERPINE1, SETD1A, SF3A3, SFI1, SGCE, SGCZ, SGO2, SGPL1, SGSM3, SGTA, SH3BGRL3, SH3GL1, SH3GLB1, SH3PXD2A, SIRT4, SLAIN2, SLC13A5, SLC14A2, SLC16A12, SLC16A14, SLC16A9, SLC19A1, SLC19A2, SLC22A17, SLC25A18,
SLC25A22, SLC25A37, SLC25A38, SLC25A4, SLC25A44, SLC25A45, SLC25A48, SLC25A5-AS1, SLC25A51, SLC26A6, SLC27A2, SLC29A3, SLC2A11, SLC30A5, SLC31A2, SLC35B2, SLC35B4, SLC35F3, SLC36A1, SLC37A2, SLC37A4, SLC44A3, SLC48A1, SLC5A10, SLC60A2,
SLC61A1, SLC6A15, SLC6A17, SLC7A6OS, SLC9A5, SLC9A8, SMARCC2, SMARCD1, SMCP, SMPD2, SMPDL3B, SMTNL2, SNAPC5, SNAPIN, SNAR-F, SNAR-G1, SNAR-G2, SNAR-H, SNHG11, SNHG20, SNHG7, SNORA17A, SNORD111B, SNORD115-47, SNORD1C,
SNRPD1, SNX10, SNX13, SNX17, SNX19, SNX2, SOAT1, SOCS2, SORL1, SPAG6, SPAST, SPATA2L, SPATS2, SPECC1, SPEF2, SPINK2, SPOCD1, SPOCK1, SPOPL, SPRYD4, SPRYD7, SRD5A3, SRF, SRGAP3, SRP9,
SRRM3, SRRT, SRSF10, SRSF3, SRSF4, SRSF9, STAG1, STAG2, STAM2, STARD7, STEAP1, STEAP1B, STEAP2, STIP1, STK39, STK4, STOML1, STX11, STX16, STX16-NPEPL1, STX17, STYK1, SUGT1P3, SULF2, SUMF2,
SV2B, SWAP70, SYCE3, SYN1, SYN3, SYS1, SYT6, TAB1, TADA1, TAF12, TAF1C, TAFA2, TAMM41, TBC1D22A, TBC1D25, TBC1D9B, TBCA, TBPL1, TBX1, TBX21, TCTN3, TDRD12, TDRD7, TEN1, TEN1-CDK3,
TEX261, TFAP4, TFIP11, THAP2, THAP3, THAP8, THOC2, TIAM1, TIMCC, TIMM8B, TIMP2, TIPARP-AS1, TIPRL, TK1, TLCD1, TLE3, TLL2, TLR10, TLR6, TM2D3, TM7SF3, TMBIM1, TMBIM4, TMC4, TMC5,
TMC7, TMCO6, TMED1, TMED3, TMEM106C, TMEM116, TMEM120A, TMEM132E, TMEM134, TMEM145, TMEM150C, TMEM18, TMEM184A, TMEM208, TMEM215, TMEM219, TMEM221, TMEM242, TMEM255B, TMEM44, TMEM51, TMOD4, TMT1B, TMX4, TNFRSF11A,
TNFRSF21, TNR, TNS1, TNS3, TOM1L1, TOMM20L, TOMM22, TOR2A, TOX4, TP53, TP53I11, TPD52L1, TPGS2, TPH2, TPPP3, TPST1, TPTE2P1, TRA2B, TRAF6, TRAM1, TRAPPC5, TRIB3, TRIM14, TRIM3, TRIM37,
TRPC4AP, TSC2, TSC22D3, TSFM, TSLIG3C, TSPAN16, TSPAN6, TSSK6, TTC13, TTC33, TTC5, TTLL4, TTYH1, TUBB2A, TUBBP5, TUBE1, TUBG1, TUBGCP6, TUFM, TWSG1, TYSND1, U2AF1, UBA6, UBA6-DT, UBAC1,
UBASH3B, UBE2L6, UBE2O, UBE2Q2P1, UBE3D, UBFD1, UBL7, UBR3, UBR7, UBXN4, UGT3A2, ULBP1, ULK3, UNC13B, UNC5B, UNC5C, UQCRC1, USP15, USP2, USP25, USP4, USP42, UTP23, UTP25, UTP6,
VGLL2, VIRMA, VPS13A, VPS13D, VPS36, VPS37D, VPS4A, VPS8, VSTM2B, VTI1A, WDR41, WDR70, WFDC10A, WIF1, WIPF2, WIPF3, WNT9B, WRAP73, WRNIP1, WSCD2, XPO5, XTBD1, XYLB, YDJC, YKT6,
YLPM1, YME1L1, YTHDC2, YTHDF2, ZBBX, ZBTB33, ZBTB45, ZC3H10, ZC3H13, ZC3H7A, ZC3H7B, ZC3HAV1, ZC4H2, ZCCHC4, ZCCHC9, ZDHHC1, ZDHHC5, ZDHHC6, ZEB2, ZFAND4, ZFC3H1, ZFP36L1, ZFP64, ZNF114, ZNF180,
ZNF181, ZNF205-AS1, ZNF212, ZNF219, ZNF221, ZNF227, ZNF25, ZNF260, ZNF266, ZNF268, ZNF280C, ZNF282, ZNF30, ZNF341, ZNF346, ZNF354A, ZNF385A, ZNF398, ZNF425, ZNF525, ZNF548, ZNF554, ZNF555, ZNF575, ZNF589,
ZNF593, ZNF607, ZNF611, ZNF638, ZNF648, ZNF674, ZNF691, ZNF697, ZNF701, ZNF746, ZNF765, ZNF767P, ZNF783, ZNF785, ZNF786, ZNF814, ZNF841, ZRANB2, ZSCAN12, ZSCAN25
